Streptococcus pyogenes serotype M1: curated Gene Ontology annotations
Source: UniProt-GOA
Evidence codes: EXP inferred from experiment; IDA direct assay; IMP mutant phenotype; IPI physical interaction; ISS sequence or structural similarity

cytoplasm (cellular component, GO:0005737)
- apbA (2-dehydropantoate 2-reductase): located in, ISS

cytosol (cellular component, GO:0005829)
- speB (Streptopain): is active in, IDA PMID:35545676

extracellular region (cellular component, GO:0005576)
- speB: located in, EXP PMID:7516997
- slo (Streptolysin O): located in, ISS
- endoS (Endo-beta-N-acetylglucosaminidase EndoS): located in, EXP PMID:18182097; located in, EXP PMID:11406581

host cell cytoplasm (cellular component, GO:0030430)
- speB: located in, EXP PMID:35545676

host cell cytosol (cellular component, GO:0044164)
- speB: is active in, IDA PMID:35545676

host cell plasma membrane (cellular component, GO:0020002)
- slo: located in, ISS

host extracellular region (cellular component, GO:0043655)
- speB: is active in, IDA PMID:18160402; located in, EXP PMID:7516997
- endoS: is active in, IDA PMID:11406581; is active in, IDA PMID:18182097

plasma membrane (cellular component, GO:0005886)
- oppF (Oligopeptide transport ATP-binding protein OppF): located in, ISS
- shr (Streptococcal hemoprotein receptor): located in, EXP PMID:18710861

2-amino-4-hydroxy-6-hydroxymethyldihydropteridine diphosphokinase activity (molecular function, GO:0003848)
- folK (2-amino-4-hydroxy-6-hydroxymethyldihydropteridine pyrophosphokinase): enables, ISS

2-dehydropantoate 2-reductase activity (molecular function, GO:0008677)
- apbA: enables, ISS

3'-5' exonuclease activity (molecular function, GO:0008408)
- cas9 (CRISPR-associated endonuclease Cas9/Csn1): enables, IDA PMID:22745249

DNA binding (molecular function, GO:0003677)
- cas9: enables, IDA PMID:22745249

DNA endonuclease activity (molecular function, GO:0004520)
- cas9: enables, IDA PMID:22745249

NAD binding (molecular function, GO:0051287)
- hasB (UDP-glucose 6-dehydrogenase): enables, ISS
- gap (Glyceraldehyde-3-phosphate dehydrogenase): enables, ISS; enables, ISS PMID:15288930

UDP-glucose 6-dehydrogenase activity (molecular function, GO:0003979)
- hasB: enables, ISS

calcium ion binding (molecular function, GO:0005509)
- endoS: enables, IDA PMID:29760474; enables, IDA PMID:24753590

chondroitin hydrolase activity (molecular function, GO:0052757)
- ugl (Unsaturated chondroitin disaccharide hydrolase): enables, IDA PMID:19416976

cysteine-type endopeptidase activity (molecular function, GO:0004197)
- speB: enables, IDA (has input UniProtKB:P0C0J1; part of protein maturation; part of protein autoprocessing) PMID:12621045; enables, IDA (has input UniProtKB:P01584; part of protein maturation) PMID:28331908; enables, IDA (part of symbiont-mediated evasion of host immune response; has input UniProtKB:P01024) PMID:18160402

glutamate racemase activity (molecular function, GO:0008881)
- murI (Glutamate racemase): enables, EXP PMID:17658548

glyceraldehyde-3-phosphate dehydrogenase (NAD+) (phosphorylating) activity (molecular function, GO:0004365)
- gap: enables, ISS; enables, ISS PMID:15288930

glycerol kinase activity (molecular function, GO:0004370)
- glpK (Glycerol kinase): enables, ISS

glycosyltransferase activity (molecular function, GO:0016757)
- SPy_0428 (ADP ribosyltransferase domain-containing protein): enables, IMP PMID:15458407

identical protein binding (molecular function, GO:0042802)
- SPy_0861 (Ig protease IdeS domain-containing protein): enables, IPI with UniProtKB:Q7DAM2 PMID:16472742
- SPy_2034 (DUF4298 domain-containing protein): enables, IPI with UniProtKB:Q99XU0 PMID:24825900
- cas1 (CRISPR-associated endonuclease Cas1): enables, IPI with UniProtKB:Q99ZW1 PMID:26671707

mannosyl-glycoprotein endo-beta-N-acetylglucosaminidase activity (molecular function, GO:0033925)
- endoS: enables, IDA PMID:29760474; enables, IDA PMID:22551167; enables, IDA PMID:26156869

phosphoprotein phosphatase activity (molecular function, GO:0004721)
- pppL (protein-serine/threonine phosphatase): enables, IDA PMID:16487973

poly(ADP-ribose) glycohydrolase activity (molecular function, GO:0004649)
- M5005_Spy0930 (Protein-ADP-ribose hydrolase): enables, ISS

protein binding (molecular function, GO:0005515)
- smeZ (Mitogenic exotoxin Z): enables, IPI with UniProtKB:P42081-3 PMID:27708164
- gap: enables, IPI with UniProtKB:P26038 PMID:15922359
- csn2 (CRISPR-associated protein Csn2): enables, IPI with UniProtKB:Q99ZW1 PMID:25707807; enables, IPI with UniProtKB:Q99ZW1 PMID:26671707
- SPy_2034: enables, IPI with UniProtKB:P04196 PMID:24825900
- cas1: enables, IPI with UniProtKB:Q99ZV9 PMID:25707807; enables, IPI with UniProtKB:Q99ZV9 PMID:26671707

protein domain specific binding (molecular function, GO:0019904)
- gap: enables, IPI with UniProtKB:Q03405 PMID:15922359

protein serine/threonine phosphatase activity (molecular function, GO:0004722)
- pppL: enables, IDA PMID:21917918

toxin activity (molecular function, GO:0090729)
- endoS: enables, IDA PMID:20357243; enables, IDA PMID:18182097; enables, IDA PMID:31092533

division septum site selection (biological process, GO:0000918)
- pppL: involved in, IMP PMID:21917918

glycerol metabolic process (biological process, GO:0006071)
- glpK: involved in, ISS

glycolytic process (biological process, GO:0006096)
- gap: involved in, ISS PMID:15288930

maintenance of CRISPR repeat elements (biological process, GO:0043571)
- cas9: involved in, IDA PMID:22745249

negative regulation of DNA-templated transcription (biological process, GO:0045892)
- spf (Ferric transport regulator protein): involved in, EXP PMID:15612930; involved in, EXP PMID:18773116

negative regulation of fatty acid biosynthetic process (biological process, GO:0045717)
- pppL: involved in, IMP PMID:21917918

peptidyl-threonine dephosphorylation (biological process, GO:0035970)
- pppL: involved in, IDA PMID:21917918

polysaccharide catabolic process (biological process, GO:0000272)
- ugl: involved in, IDA PMID:19416976

positive regulation by symbiont of entry into host (biological process, GO:0075294)
- pppL: involved in, IMP PMID:21917918

positive regulation of capsule polysaccharide biosynthetic process (biological process, GO:0062085)
- pppL: acts upstream of or within positive effect, IMP PMID:16487973

protein maturation (biological process, GO:0051604)
- speB: involved in, IDA PMID:28331908; involved in, IDA (part of symbiont-induced defense-related programmed cell death) PMID:35110732; involved in, IDA (part of symbiont-induced defense-related programmed cell death) PMID:35545676

symbiont-induced defense-related programmed cell death (biological process, GO:0034050)
- speB: involved in, IDA PMID:35110732; involved in, IDA PMID:35545676

symbiont-mediated activation of host apoptosis (biological process, GO:0052151)
- pppL: involved in, IMP PMID:22262847

symbiont-mediated evasion of host immune response (biological process, GO:0042783)
- speB: involved in, IDA PMID:18160402; involved in, IDA PMID:11406581
- endoS: involved in, IDA PMID:20357243; involved in, IDA PMID:11406581; involved in, IDA PMID:21619648

symbiont-mediated suppression of host autophagy (biological process, GO:0140321)
- speB: involved in, IDA PMID:24331465

symbiont-mediated suppression of host neutrophil extracellular trap formation (biological process, GO:0141145)
- ska (Streptokinase A): involved in, EXP PMID:27533300
